Organism: Mus musculus
Source: MSigDB 2026.2.Mm, GO biological process

Members (5):
- Edn1 (endothelin 1)
- Ednra (endothelin receptor type A)
- Gsc (goosecoid homeobox)
- Sfrp1 (secreted frizzled-related protein 1)
- Sox9 (SRY (sex determining region Y)-box 9)

Gene list: GOBP_NEURAL_CREST_CELL_FATE_COMMITMENT
neural crest cell fate commitment
Exact source: GO:0014034
